Organism: Homo sapiens
Source: Harmonizome dataset GeneRIF Biological Term Annotations
Set type: biological term
Association: gene-biological term associations from literature-supported statements describing functions of genes
Measurement: association by literature curation

Genes (20):
- BCL2 (BCL2 apoptosis regulator)
- MKNK1 (MAPK interacting serine/threonine kinase 1)
- CSF2 (colony stimulating factor 2)
- PABPC1 (poly(A) binding protein cytoplasmic 1)
- PDCD4 (programmed cell death 4)
- HNRNPA1 (heterogeneous nuclear ribonucleoprotein A1)
- RPAIN (RPA interacting protein)
- GZMH (granzyme H)
- HSP90AA1 (heat shock protein 90 alpha family class A member 1)
- MAPK3 (mitogen-activated protein kinase 3)
- MTPN (myotrophin)
- SRPK1 (SRSF protein kinase 1)
- IFITM3 (interferon induced transmembrane protein 3)
- EIF3C (eukaryotic translation initiation factor 3 subunit C)
- MYC (MYC proto-oncogene, bHLH transcription factor)
- KHDRBS1 (KH RNA binding domain containing, signal transduction associated 1)
- SSB (small RNA binding exonuclease protection factor La)
- EIF4G2 (eukaryotic translation initiation factor 4 gamma 2)
- IL3 (interleukin 3)
- SHMT1 (serine hydroxymethyltransferase 1)

Gene list: sitemediated
